microRNA set: prostaglandin-E synthase activity (GO:0050220)
Species: Homo sapiens
Database: miEAA, GO Annotations indirect mature

microRNAs (83):
hsa-miR-149-3p hsa-miR-4685-5p hsa-miR-6738-5p hsa-miR-6510-5p hsa-miR-4732-5p hsa-miR-4756-5p hsa-miR-548aw hsa-miR-4441 hsa-miR-4763-3p hsa-miR-2355-5p hsa-miR-940 hsa-miR-8059 hsa-miR-519d-3p hsa-miR-8485 hsa-miR-7704 hsa-miR-5194 hsa-miR-6888-5p hsa-miR-450a-1-3p hsa-miR-106b-5p hsa-miR-367-3p hsa-miR-146a-5p hsa-miR-518a-5p hsa-miR-4781-5p hsa-miR-1914-3p hsa-miR-6837-5p
hsa-miR-4449 hsa-miR-335-5p hsa-miR-4745-5p hsa-miR-17-5p hsa-miR-6847-5p hsa-miR-3124-3p hsa-miR-137-3p hsa-miR-1207-5p hsa-let-7c-5p hsa-miR-6883-5p hsa-miR-125b-5p hsa-miR-1915-3p hsa-miR-6785-5p hsa-miR-4471 hsa-miR-25-3p hsa-miR-4433b-5p hsa-miR-4709-5p hsa-miR-4747-5p hsa-miR-744-5p hsa-miR-650 hsa-miR-5196-5p hsa-miR-92b-3p hsa-miR-6808-5p hsa-miR-20a-5p hsa-miR-9500
hsa-let-7a-5p hsa-miR-3188 hsa-miR-1827 hsa-miR-1292-5p hsa-miR-2467-3p hsa-miR-4433a-5p hsa-miR-486-3p hsa-miR-363-3p hsa-miR-32-5p hsa-let-7b-5p hsa-miR-6764-5p hsa-miR-1321 hsa-miR-20b-5p hsa-miR-186-5p hsa-miR-4270 hsa-miR-527 hsa-miR-193b-3p hsa-miR-124-3p hsa-miR-6893-5p hsa-miR-6754-5p hsa-miR-1247-3p hsa-miR-4728-5p hsa-miR-92a-3p hsa-miR-3668 hsa-miR-211-3p
hsa-miR-6753-5p hsa-miR-4739 hsa-miR-6834-3p hsa-miR-7845-5p hsa-miR-570-3p hsa-miR-3612 hsa-miR-93-5p hsa-miR-4481
